Transcription factor: USF3 (upstream transcription factor family member 3)
Species: Homo sapiens
Database: ChEA3 tissue library, adipose
Content: genes co-expressed with the factor in samples of this tissue

Co-expressed genes (300):
ASH1L, HELZ, ALMS1, BDP1, KMT2C, PHF3, UTRN, FBXL20, SHPRH, MYCBP2, MPV17L, ZNF264, PCM1, RP11-274B21.1, MBD5, BAZ2B, CEP350, KMT2A, AGO3, GOLGB1, CLASP1, EYS, SMAD2, ZBTB37, BRD10,
TUT4, ZNF292, CCDC30, SCAI, AKAP9, VPS13B, NRDE2, CNOT4, ZNF91, ANKRD36B, CPLANE1, MDM4, UBN2, SLFN12L, ZNF347, CHD9, PLEKHM3, DDHD1, CAPS2, LPP, PHC3, NIPBL, HERC1, ZNF471, CFLAR,
CLASP2, BRAF, DICER1, CHD6, ZNF708, MAML2, SOX5, WNK1, ATF7IP, BPTF, MED13, BLTP1, ZNF493, POTEC, GIGYF2, NOPCHAP1, HOOK3, SPDYE16, ZNF407, ZNF141, XRN1, DIAPH2, ZNF236, KDM5A, CRYBG3,
ELK4, RBM28, NF1, RP11-15J10.8, SCAPER, GALR1, ALG11, RP11-386I23.1, AC008072.1, KIF1B, KAT6B, LYST, PCDHB13, ERVW-1, AKR1B15, QSER1, ACSM2A, PLEKHA5, ZNF587, ZNF814, SYNE2, RP1-76C18.1, CYB5R5, KANSL1, MCM9,
AFF1, NFIA, XRCC2, BOD1L1, ZNF280D, NFX1, ATAD2B, SLC60A2, GAB1, AAK1, ZNF431, KANSL1L, PCBD2, TCAF2, DMD, CDC42BPA, VPS13D, C4BPB, RDH16, EP300, ZNF429, SMG1, ZNF714, TCEANC2, RP11-124L9.2,
CCDC169, ZNF782, TPH2, KCNB1, LRIG2, ZSCAN30, INO80D, TTC34, POU2F1, ZNF670-ZNF695, MYLK3, HECTD4, ABCC9, CFAP69, ZNF562, KAT6A, CCDC171, FBXL2, MTRFR, FGF13, CTCFL, STK3, FBXO15, ADAM32, RP11-9J18.1,
NHSL2, REL, TAF8, TSEN2, ZNF791, INTU, BRWD3, TULP4, PEAK1, EPPIN, PDE6A, MLH3, RP11-536C10.3, AVL9, TET1, CFAP251, DENND2C, SPINK9, PRDM2, ZFHX4, CCDC122, CYB5R4, DRC8, B4GALNT2, UGT1A1,
ESR2, TEX9, AK9, ACSM2B, FRYL, RPAP2, DMXL1, SPEN, NSD3, SPEF2, ZNF808, SEC24B, INO80C, ABI2, GADL1, HTN1, CYP3A5, RBMS3, TRAF6, VPS13C, RLIMP1, ZEB2, UBR3, KCNV1, EFHC1,
USP34, EFCAB6, SSBP2, BCAS3, ANKRD17, BTBD7, GLB1L3, SPG11, ATP10B, NPAT, ZNF737, KMT2E, ASXL2, TET2, ARHGEF9, ZSCAN25, ZNF585B, RSF1, TYW5, ZFYVE26, SYNRG, THAP6, PRDM5, MTPAP, LATS1,
BRWD1, ERC1, ZNF660, KIAA0825, FMO5, GATAD2B, GABPB2, CCDC144A, RP11-454F8.2, ICE1, CCSER1, AKAP11, ZNF470, DPY19L2P2, PATE4, ANKRD20A19P, OPRM1, TRIP11, GOLGA4, NCOA1, MED13L, CHP2, APC, SP1, ZNF621,
CLOCK, CDK12, MKLN1, CTD-2554C21.2, MAP3K13, TJP1, SERPINA10, ZNF595, ZNF611, ZNF713, DDX3P1, FAM117B, FCRL5, DIP2C-AS1, MLLT10, NFAT5, ODF2L, RUNX1T1, TMEM236, ASB3, ZFPM2, SFT2D2, NCOA2, WDFY3, UBR5,
HIPK2, TPR, RP11-484L7.2, NPIPB4, RABGAP1L, ARID1B, RALGAPA1, SPATA6L, PRRC2C, WHAMMP3, NBEAL1, POTEI, KYNU, ASB4, APLF, NOTCH2NLA, FAM228B, PCDH9, HIVEP1, ZNF675, SMARCA2, NBPF9, MAK, TIGD1, KIAA2012
